Organism: Homo sapiens
Source: HGNC gene groups

RISC component (4):
AGO1, AGO2, AGO3, AGO4

Like RNA-mediated gene silencing (4):
PIWIL1, PIWIL2, PIWIL3, PIWIL4

Gene group: Argonaute/PIWI family
References: PMID:12906857.
Identifier: HGNC group 408
Child terms with annotated genes: Argonaute RISC component family (AGO) (4); Piwi like RNA-mediated gene silencing family (PIWIL) (4)
